Cppaa
Caenorhabditis elegans, WormBase anatomy annotations

embryonic cell

Identifier: WBbt:0005964
Parent terms: is a embryonic cell

Genes expressed here (4):
- hcp-3 (Histone H3-like centromeric protein hcp-3): uncertain, WBPaper00005281
- hlh-2 (Helix-loop-helix protein hlh-2): WBPaper00002826
- nhr-2 (Nuclear hormone receptor family member nhr-2): WBPaper00002779
- pal-1 (Homeobox protein pal-1): WBPaper00004499

Genes expressed here: WBPaper00040986 (17):
- attf-4 (AT hook-containing protein attf-4)
- C25D7.10 (TPT domain-containing protein)
- C50F7.5 (Basic proline-rich protein)
- cdc-5L (Cell division cycle 5-like protein)
- ceh-21 (Homeobox protein ceh-21)
- die-1 (C2H2-type domain-containing protein)
- dsl-1 (Delta-like protein dsl-1)
- egl-27 (Egg-laying defective protein 27;GATA-type domain-containing protein)
- elt-6 (Transcription factor elt-6)
- fkh-4 (Forkhead box protein fkh-4)
- lin-26 (Transcription factor lin-26)
- mab-5 (Homeobox protein mab-5)
- myrf-2 (Myelin regulatory factor homolog 2, N-terminal)
- R144.3 (C2H2-type domain-containing protein)
- rad-54.L2 (Helicase ARIP4;Helicase ATP-binding domain-containing protein)
- sup-37 (C2H2-type domain-containing protein)
- tlp-1 (Zinc finger protein tlp-1)
